Organism: Homo sapiens
Source: Human Reference Atlas ASCT+B tables
Organ: allen brain
References: Bakken, Trygve E et al. 2021. “Comparative Cellular Analysis of Motor Cortex in Human, Marmoset and Mouse.” Nature 598 (7879): 111–19. https://doi.org/10.1038/s41586-021-03465-8.; https://doi.org/10.1038/s41586-021-03465-8

Gene markers (3):
MEPE MYBPC1 SVIL

Cell type: Inh L5-6 PVALB MEPE, allen brain
Located in: Primary motor cortex
